GO term: regulation of ubiquitin-dependent protein catabolic process
Species: Rattus norvegicus
Database: Gene Ontology annotations
Description: Any process that modulates the frequency, rate or extent of ubiquitin-dependent protein catabolic process.
Identifier: GO:2000058
Synonyms: regulation of protein ubiquitination during ubiquitin-dependent protein breakdown; regulation of protein ubiquitination during ubiquitin-dependent protein catabolism; regulation of protein ubiquitination during ubiquitin-dependent protein degradation; regulation of protein ubiquitinylation during ubiquitin-dependent protein catabolic process; regulation of protein ubiquitinylation during ubiquitin-dependent protein catabolism; regulation of protein ubiquitylation during ubiquitin-dependent protein catabolic process
Parent terms: is a regulation of protein catabolic process
Regulates: regulates ubiquitin-dependent protein catabolic process
Child terms with annotated genes: regulation of proteasomal ubiquitin-dependent protein catabolic process (137); negative regulation of ubiquitin-dependent protein catabolic process (67); positive regulation of ubiquitin-dependent protein catabolic process (102)
Aspect: biological process
Evidence codes: IEA electronic annotation; ISO sequence orthology

Genes annotated directly (6):
- L3mbtl1 (L3MBTL histone methyl-lysine binding protein 1): involved in, IEA
- L3mbtl3 (L3MBTL histone methyl-lysine binding protein 3): involved in, IEA; ISO
- Lats1 (large tumor suppressor kinase 1): involved in, IEA; ISO
- Ptk2b (protein tyrosine kinase 2 beta): involved in, ISO
- Tmem168 (transmembrane protein 168): acts upstream of or within, ISO
- Ube3a (ubiquitin protein ligase E3A): involved in, ISO

Further genes annotated to more specific terms (172):
Hspa1a, Xpo1, Shh, Commd1, Bcap29, Rnf180, Prickle1, Psmd10, Dnajb2, Zfp418, Chfr, Nkd2, Aurka, Phf20l1, Araf, Hamp, Rps7, Sgta, Sirt1, Cop1, Psen2, Paqr3, Pias1, Plk1, Sirt6,
Usp14, Kat2b, Dvl1, Rybp, Usp9x, Ubqln4, Mdm2, Setsip, Ufl1, Qrich2, Zfand2a, Atg7, Axin1, Gsk3a, N4bp1, Axin2, Bcap31, Hspbp1, Trim39, Usp26, Foxf2, Il33, Rbx1, Hsp90ab1, Styx,
Tlk2, Taf1, Herpud1, Zer1, Csnk2a2, Lrrk2, Sumo1, Svip, Socs5, Cbx4, Dab2, Usp5, Map1a, Rpl23, Fbxw7, Gna12, Bbs7, Trib3, Taf9, Fbxo22, Gba1, Egf, Mtor, Rad23b, Camlg,
Ccdc6, Klhl40, Clec16a, Sh3rf2, Nub1, Set, Wnt10b, Park7, Ccar2, Sirt2, Cdkn2a, Hspa1b, Sufu, Hipk2, Nop53, Trib2, Pabir1, Ubxn1, Pbk, Ccdc22, Anks1a, Rack1, Rad23a, Det1, Pabpn1l,
Pdcl3, Traf7, Glmn, Fbxo32, Csnk2b, Mtm1, Stub1, Cdk1, Ube2k, Fzr1, Plk2, Cbfa2t3, Ptk2, Csnk1e, Disc1, Usp38, Laptm5, Rpl11, Fbxw8, Cdc20, Desi1, Smarcc1, Zyg11b, Fhit, Hfe,
Plk3, Prkn, Tf, Senp1, Psen1, Dda1, Akt1, Gsk3b, Tmem25, Gipc1, Csnk1a1, Mapk9, Atxn3, Sumo2, Rgs19, Pten, Prmt6, Usp7, Trib1, Bag6, Agbl4, Csnk1d, Gabarap, Stk33, Wac,
Csnk2a1, Ogt, Eif3h, Trim67, Bag5, Rnf139, Wnt1, Clu, Ddrgk1, Ube2v2, Smurf1, Gclc, Rpl5, Mapk8, Uchl5, Kat2a, Agtpbp1, Rchy1, Pml, Ttc36, Vcp, Tgfb1i1
